# O-phosphoseryl-tRNA(Sec) selenium transferase activity

Organism: Gallus gallus
Source: Gene Ontology annotations
Aspect: molecular function
Evidence codes: IEA electronic annotation

Catalysis of the reaction: O-phospho-L-seryl-tRNA(Sec) + selenophosphate + H2O = L-selenocysteinyl-tRNA(Sec) + 2 phosphate.

Genes annotated directly (1):
- SEPSECS (Sep (O-phosphoserine) tRNA:Sec (selenocysteine) tRNA synthase): enables, IEA

Identifier: GO:0098621
Synonyms: O-phospho-L-seryl-tRNA(Sec):L-selenocysteinyl-tRNA synthase; O-phosphoseryl-tRNA:selenocysteinyl-tRNA synthase; phosphoseryl-selenocysteinyl-tRNA selenium transferase activity; SepSecS
Parent terms: is a selenotransferase activity; is a catalytic activity, acting on a tRNA
